Organism: Homo sapiens
Source: miEAA, NPInter mature

microRNAs (64):
hsa-miR-100-3p, hsa-miR-1184, hsa-miR-1224-3p, hsa-miR-1226-3p, hsa-miR-125b-1-3p, hsa-miR-1275, hsa-miR-128-3p, hsa-miR-1294, hsa-miR-1298-5p, hsa-miR-1301-3p, hsa-miR-139-3p, hsa-miR-142-3p, hsa-miR-149-3p, hsa-miR-151a-3p, hsa-miR-15b-3p, hsa-miR-200c-3p, hsa-miR-203a-3p, hsa-miR-205-3p, hsa-miR-20a-3p, hsa-miR-2116-3p, hsa-miR-216a-3p, hsa-miR-218-1-3p, hsa-miR-22-3p, hsa-miR-2277-3p, hsa-miR-23a-3p,
hsa-miR-23b-3p, hsa-miR-27a-3p, hsa-miR-27b-3p, hsa-miR-302a-3p, hsa-miR-3120-3p, hsa-miR-3153, hsa-miR-3163, hsa-miR-3169, hsa-miR-3184-5p, hsa-miR-33a-3p, hsa-miR-33b-3p, hsa-miR-34b-3p, hsa-miR-3681-3p, hsa-miR-373-3p, hsa-miR-376c-3p, hsa-miR-409-3p, hsa-miR-423-3p, hsa-miR-425-3p, hsa-miR-4252, hsa-miR-4270, hsa-miR-429, hsa-miR-4307, hsa-miR-4316, hsa-miR-488-3p, hsa-miR-513b-5p,
hsa-miR-520f-3p, hsa-miR-549a-3p, hsa-miR-583, hsa-miR-586, hsa-miR-616-3p, hsa-miR-625-3p, hsa-miR-631, hsa-miR-641, hsa-miR-659-3p, hsa-miR-744-3p, hsa-miR-767-3p, hsa-miR-877-3p, hsa-miR-890, hsa-miR-921

microRNA set: UBE2N
